GO term: glycerophospholipid catabolic process
Species: Rattus norvegicus
Database: Gene Ontology annotations
Description: The chemical reactions and pathways resulting in the breakdown of glycerophospholipids, any derivative of glycerophosphate that contains at least one O-acyl, O-alkyl, or O-alkenyl group attached to the glycerol residue.
Identifier: GO:0046475
Synonyms: glycerophospholipid breakdown; glycerophospholipid catabolism; glycerophospholipid degradation; phosphoglyceride catabolic process; phosphoglyceride catabolism
Parent terms: is a glycerophospholipid metabolic process; is a phospholipid catabolic process; is a glycerolipid catabolic process
Child terms with annotated genes: phosphatidylserine catabolic process (4); phosphatidylinositol catabolic process (5); phosphatidylglycerol catabolic process (2); phosphatidylcholine catabolic process (12); phosphatidylethanolamine catabolic process (5); platelet activating factor catabolic process (2); 1-phosphatidyl-1D-myo-inositol 4,5-bisphosphate catabolic process (1)
Aspect: biological process
Evidence codes: IBA biological aspect of ancestor; IDA direct assay; IEA electronic annotation; ISO sequence orthology

Genes annotated directly (7):
- Pla2g4c (phospholipase A2 group IVC): involved in, IEA; ISO
- Smpd4 (sphingomyelin phosphodiesterase 4): involved in, IBA; ISO
- Pla2g4b (phospholipase A2 group IVB): involved in, IBA; IEA; ISO
- Abhd12 (abhydrolase domain containing 12, lysophospholipase): involved in, ISO
- Lipc (lipase C, hepatic type): involved in, IDA PMID:9048565
- Pla2g4d (phospholipase A2 group IVD): involved in, IBA; IEA; ISO
- Prdx6 (peroxiredoxin 6): involved in, IEA; ISO

Genes annotated directly: involved in, IBA (5):
Gdpd1, Gdpd3, Gpcpd1, Pla2g4a, Pla2g4f

Further genes annotated to more specific terms (19):
Pnliprp2, Plcb1, Plb1, Pla2g10, Plcg1, Inpp5f, Pemt, Abhd16a, Plcb3, Pnpla8, Pla2g5, Enpp2, Pla2g7, Pla2g6, Synj1, Abhd12b, Abhd16b, Pnpla7, Pla2g15
